GO term: protein transport along microtubule to kinetochore
Species: Candidozyma auris
Database: Gene Ontology annotations
Description: Any process in which a protein is transported to the kinetochore along a microtubule.
Identifier: GO:0140210
Parent terms: is a protein localization to kinetochore; is a establishment of protein localization to chromosome; is a protein transport along microtubule
Aspect: biological process
Evidence codes: IEA electronic annotation

Genes annotated directly (2):
- B9J08_004970: acts upstream of or within, IEA
- B9J08_002403: acts upstream of or within, IEA
